# Eosinophil Survival by Cytokine Signaling

Organism: Homo sapiens
Source: Enrichr library Elsevier Pathway Collection
Set type: genes taking part in a curated pathway
Resource: http://www.transgene.ru/disease-pathways/

Genes (72):
AKT1, BAD, BAX, BCL2, BRAF, CCL2, CCR3, CREBBP, CSF2, CSF2RA, CSF2RB, CXCL8, GATA1, GRB2, ICAM1, IL13, IL15, IL15RA, IL25, IL27, IL27RA, IL2RB, IL2RG, IL3, IL33,
IL33R, IL3RA, IL5, IL5RA, IL6, IL9, IL9R, IRAK1, IRAK4, IRF8, ITGB2, JAK1, JAK2, JAK3, LEP, LEPR, LYN, MAP2K1, MAP2K2, MAP2K4, MAP3K7, MAPK1, MAPK3, MAPK8, MYD88,
NFKBIA, PDPK1, PIM1, PLCG2, PTPN11, RAF1, RIPK1, SDCBP, SOS1, SOX4, STAT1, STAT3, STAT5A, STAT6, SYK, TGFB1, TNF, TNFRSF1A, TRADD, TRAF2, TRAF6, VEGFA
